Set: GTEx Breast 20-29 vs 40-49
Species: Homo sapiens
Database: Enrichr library GTEx Aging Signatures 2021
Set type: genes differentially expressed between older and younger samples
Resource: https://gtexportal.org/

Up-regulated or higher (250):
ABCB5, ADCY8, ADCYAP1, ADGRG4, ADH4, AKR1B15, ALX1, AMPD1, AMY2A, ANKFN1, ANXA8, APOA2, APOC2, ARHGAP44-AS1, ART5, ATP13A5, ATP6V0A4, BBOX1, BMPR1AP1, BPIFB1, BRINP1, BTBD17, C4BPA, CACNA2D3-AS1, CALML3,
CALML5, CAPN13, CCL3, CD70, CDKN2A, CELA2A, CELA3A, CELA3B, CFHR1, CHRNA1, CHST9, CLEC2L, CLEC3A, CLPS, CPA2, CPB1, CRABP1, CREG2, CRHR1, CRIPTO3, CSMD1, CT75, CTRB1, CTRB2, CTRC,
CXCL17, CXCL6, CYP19A1, CYP21A1P, CYP21A2, CYP2G1P, CYP4Z1, DCAF12L1, DDX39B-AS1, DMBT1, DNAH11, DPYS, DSC1, DSG1, DUXAP8, EDN2, EGR4, ELF5, ETV3L, EYA4, FABP7, FAM106A, FAM133A, FAM225A, FCGR1BP,
FCRL2, FCRL5, FDCSP, FEZF2, FGA, FGB, FGG, FMO3, FUT9, GAL, GDF15, GJB6, GLB1L3, GLP1R, GP2, GPR15, GPR55, GREM1, GRM7, GRP, H2AC12, HBD, HBQ1, HHATL, HOTAIR,
HOXC-AS3, HOXC10, HOXC11, HOXC13, IGFN1, IL36A, INS, ISL1, ITPRID1, JCHAIN, KAT7P1, KCNA4, KIR2DS4, KLK7, KRT15, KRT6A, KRT81, KRT83, KRTAP13-4, LAMA1, LAMC3, LEMD1, LEPR, LHCGR, LINC00445,
LINC00570, LINC00626, LINC00648, LINC00906, LINC00922, LINC00942, LINC00958, LINC00993, LINC01139, LINC01819, LINC02188, LINC02275, LINC02384, LINC02388, LINC02454, LINC02544, LOC100288570, LOC101927188, LOC101927392, LOC105378231, LOC317727, LRP2, LRRC53, LTO1P1, LY9,
LYPD6B, MAEL, MAS1L, MIR205HG, MMP7, MROH2B, MTHFD2P1, MTND1P23, MUC16, MUC19, MUC5B, MUC7, MYH4, NECAB2, NEURL3, NMRAL2P, NPIPA5, NPR3, NSRP1P1, NTRK1, OPRPN, OR9A3P, OTX1, P2RY10, PITX1,
PLA2G1B, PMEL, PNLIP, PNLIPRP1, PNLIPRP2, PNOC, PPARGC1A, PPFIA2-AS1, PPP1R8P1, PRSS1, PRSS2, PRSS3, PSG1, PTCHD4, PTH2R, PURPL, PYHIN1, RBPJL, REG1A, REG1B, REG3G, RGS13, RHCG, RNF216-IT1, RNU4-2,
RPL13P12, RPS27AP8, RPS3AP12, RPSAP53, RSPO1, RSPO3, RUMY3, SACS-AS1, SALL1, SCG2, SCGB2A2, SCIN, SEPTIN7P6, SIM1, SLC15A5, SLC22A11, SLC22A12, SLC34A2, SLC35F3, SLC6A15, SLC7A3, SMPX, SNTN, SPATA4, SPATA8,
SPATS1, SPINK1, SPMAP2L, SPRR1A, SPRR2D, SPRR2E, SPTA1, STAC2, SULT1E1, SYCN, SYT6, TBC1D3L, TGM7, TMEM213, TMEM89, TNFRSF13B, TRDN, TSIX, UBE2D3P3, URAD, WDR72, XIST, ZC3H11D, ZFP57, ZSCAN10

Down-regulated or lower (250):
ABCC11, ABCC12, ACE2, ACTG1P24, ADARB2, ADIPOQ-AS1, ADRB3, ALKAL1, ALOX15, ALOX15B, AMELY, AMN, ANKRD34B, ARSFP1, ARX, ATG9B, AZGP1P1, B3GAT1-DT, BCAS1, BCORP1, BFSP2, BRS3, BTN1A1, C11orf86, C18orf63,
C5orf47, CA3, CACNG1, CAMP, CCDC60, CCKAR, CDH7, CECR2, CES4A, CHP2, CHRNA2, CIDEA, CLDN2, CLEC19A, CLIC6, CNTNAP4, CNTNAP5, CPLX2, CPNE4, CSF3, CSN1S2AP, CSN2, CSN3, CTAGE15, CUX2,
CWH43, CYMP, CYMP-AS1, CYP1A1, CYP4F2, CYP4F32P, CYP4F8, DDX3Y, DIO1, DIRAS1, DLK1, DNASE2B, DNMBP-AS1, DPRXP3, DRP2, DUX4L27, EIF1AY, ELOVL2-AS1, ERICH3, ETNPPL, FAM3B, FASN, FCN2, FEV, FFAR4,
FGFR3, FIBCD1, FLVCR2-AS1, FSTL5, GABRG2, GABRG3, GCGR, GJB1, GJB7, GLRA2, GNAT1, GRIK4, GRIN1, GRM8, GYG2P1, H2AC19, H2BC13, H2BC26, HOXB13, HPN-AS1, HRH3, HSFX2, HTR1B, HTR4, ICOSLG,
IDO2, IGF2BP3, IGFL2, INA, KDM5D, KIAA0087, KIF1A, KLHDC7A, KLK11, KLK12, KLK2, KLK3, KLK4, KRT18P28, KRT79, LALBA, LCN8, LDLRAD1, LINC00114, LINC00278, LINC00525, LINC01483, LINC01484, LINC01612, LINC01856,
LINC02323, LINC02346, LINC02554, LINC02696, LINC02714, LINC03041, LLPH-DT, LOC100128334, LOC100129931, LOC100421620, LOC100506289, LOC100887072, LOC101929439, LOC101929536, LOC101929718, LOC359819, LOC643709, LRFN2, LRRC10, LRRC14B, LRRC26, LRRTM1, LYPD8, MAPT-IT1, MEIKIN,
MIR124-1HG, MIR9-2HG, MLIP, MMP10, MMP12, MMP3, MOGAT1, MOGAT2, MS4A6E, MSMB, MT3, MYOCOS, MYRFL, NALF2, NBPF4, NDST3, NKAIN3, NLGN4Y, NNAT, NOTO, NPY, NTSR2, OR2A20P, OR51E1, OR51E2,
OTC, PCK1, PDZK1, PI15, PIANP, PLA2G3, PLA2G4E, PLA2G4F, PLAC9P1, PMP2, PNPLA3, POU3F2, PPP1R14D, PRKY, PRR18, PRTN3, RAP2CP1, RASL10B, REN, RFPL2, RLN1, RN7SL181P, RPL7AP24, RPS15AP11, RPS4Y1,
RSPO2, RXFP2, SALL3, SCD, SEC14L2, SEC14L6, SELE, SEMG1, SEMG2, SFRP5, SHISA9, SLC26A3, SLC27A2, SLC7A13, SLC9A2, SLED1, SLITRK1, SMIM31, SMIM33, SNX10-AS1, SORD2P, SPDYC, SPMIP3, SRP72P2, STPG3,
SULT1C5P, TAFA4, TAT, TAT-AS1, TBL1Y, TMEM210, TMSB4Y, TPSG1, TRH, TRIM36, TRPM8, TTC36, TTC39A-AS1, TTTY10, TTTY14, TXLNGY, TYRP1, UCP1, USP32P1, USP9Y, UTY, VN1R51P, WIF1, ZFY, ZFY-AS1
